MUSK (muscle associated receptor tyrosine kinase)
Homo sapiens, KEA3, Cheng.PPI library

Content: binding partners compiled by Cheng and colleagues

Interacting proteins (6):
- COLQ (collagen like tail subunit of asymmetric acetylcholinesterase)
- DOK7 (docking protein 7)
- NEDD8 (NEDD8 ubiquitin like modifier)
- PDZRN3 (PDZ domain containing ring finger 3)
- RAPSN (receptor associated protein of the synapse)
- SYNE1 (spectrin repeat containing nuclear envelope protein 1)
